# VWF AND FVIII LEVELS

Organism: Homo sapiens
Source: Enrichr library GWAS Catalog 2025
Set type: genes mapped to variants associated with a trait
Resource: https://www.ebi.ac.uk/gwas

Genes (12):
- RAB5C (RAB5C, member RAS oncogene family)
- STAB2 (stabilin 2)
- ANKRD6 (ankyrin repeat domain 6)
- KAT2A (lysine acetyltransferase 2A)
- CDH2 (cadherin 2)
- ARSA (arylsulfatase A)
- ASIC2 (acid sensing ion channel subunit 2)
- SAFB2 (scaffold attachment factor B2)
- VAV2 (vav guanine nucleotide exchange factor 2)
- LBH (LBH regulator of Wnt signaling pathway)
- VPS8 (VPS8 subunit of CORVET complex)
- EPB41L4A (erythrocyte membrane protein band 4.1 like 4A)
